GO term: 'de novo' actin filament nucleation
Species: Bos taurus
Database: Gene Ontology annotations
Description: The actin nucleation process in which actin monomers combine in the absence of any existing actin filaments; elongation of the actin oligomer formed by nucleation leads to the formation of an unbranched filament.
Identifier: GO:0070060
Parent terms: is a actin nucleation
Aspect: biological process
Evidence codes: IBA biological aspect of ancestor

Genes annotated directly (1):
- JMY (junction mediating and regulatory protein, p53 cofactor): involved in, IBA
